# UGAGUCA

Organism: Homo sapiens
Source: miEAA, miRBase Seed family mature

microRNAs (1):
hsa-miR-937-5p
